Foodborne Diseases
Rattus norvegicus, Rat Genome Database disease ontology annotations

Acute illnesses, usually affecting the GASTROINTESTINAL TRACT, brought on by consuming contaminated food or beverages. Most of these diseases are infectious, caused by a variety of bacteria, viruses, or parasites that can be foodborne. Sometimes the diseases are caused by harmful toxins from the microbes or other chemicals present in the food. Especially in the latter case, the condition is often called food poisoning.

Identifier: DOID:9006436
Synonyms: Food-borne Disease; Foodborne Disease; Food borne Diseases; Food borne Illnesses; Foodborne Illnesses; Food Poisoning
Parent terms: is a Poisoning
Child terms with annotated genes: favism (3)
Evidence codes: ISO sequence orthology

Genes annotated directly (1):
- Hp (haptoglobin): ISO from CTD PMID:21075095

Further genes annotated to more specific terms (3):
Cask G6pd Ikbkg
